sezary's disease
Homo sapiens, Harmonizome dataset DISEASES Text-mining Gene-Disease Association Evidence Scores

Set type: disease
Association: gene-disease associations from automated text-mining of biomedical literature
Measurement: association by text-mining

Genes (96):
- CD4 (CD4 molecule)
- PLS3 (plastin 3)
- IGFL2 (IGF like family member 2)
- KIR3DL2 (killer cell immunoglobulin like receptor, three Ig domains and long cytoplasmic tail 2)
- CD7 (CD7 molecule)
- CCL27 (C-C motif chemokine ligand 27)
- KLHL42 (kelch like family member 42)
- AHI1 (Abelson helper integration site 1)
- NKG7 (natural killer cell granule protein 7)
- SLFN12 (schlafen family member 12)
- PRG2 (proteoglycan 2, pro eosinophil major basic protein)
- TBL1XR1 (TBL1X/Y related 1)
- IL2 (interleukin 2)
- CD52 (CD52 molecule)
- DNM3 (dynamin 3)
- OAT (ornithine aminotransferase)
- LUZP4 (leucine zipper protein 4)
- NAV3 (neuron navigator 3)
- HELLS (helicase, lymphoid specific)
- PDCD10 (programmed cell death 10)
- JAK3 (Janus kinase 3)
- CHL1 (cell adhesion molecule L1 like)
- MBNL1 (muscleblind like splicing regulator 1)
- CDO1 (cysteine dioxygenase type 1)
- CCL17 (C-C motif chemokine ligand 17)
- IL2RA (interleukin 2 receptor subunit alpha)
- SSX4 (SSX family member 4)
- SSX4B (SSX family member 4B)
- SLAMF1 (signaling lymphocytic activation molecule family member 1)
- IFNA1 (interferon alpha 1)
- ZNF217 (zinc finger protein 217)
- NKIRAS2 (NFKB inhibitor interacting Ras like 2)
- EPHA7 (EPH receptor A7)
- CD5 (CD5 molecule)
- IL7 (interleukin 7)
- SATB1 (SATB homeobox 1)
- CXCR3 (C-X-C motif chemokine receptor 3)
- CXCL13 (C-X-C motif chemokine ligand 13)
- BAGE2 (BAGE family member 2 (pseudogene))
- GLIS2 (GLIS family zinc finger 2)
- GNG8 (G protein subunit gamma 8)
- PSMD3 (proteasome 26S subunit, non-ATPase 3)
- MICA (MHC class I polypeptide-related sequence A)
- TIA1 (TIA1 cytotoxic granule associated RNA binding protein)
- CCL26 (C-C motif chemokine ligand 26)
- OSTC (oligosaccharyltransferase complex non-catalytic subunit)
- CD8A (CD8 subunit alpha)
- MICB (MHC class I polypeptide-related sequence B)
- KLRK1 (killer cell lectin like receptor K1)
- PHYH (phytanoyl-CoA 2-hydroxylase)
- TRAC (T cell receptor alpha constant)
- NEDD4L (NEDD4 like E3 ubiquitin protein ligase)
- MAGEC1 (MAGE family member C1)
- KIF11 (kinesin family member 11)
- CCR3 (C-C motif chemokine receptor 3)
- CCR4 (C-C motif chemokine receptor 4)
- ACOT7 (acyl-CoA thioesterase 7)
- MYBL2 (MYB proto-oncogene like 2)
- HHEX (hematopoietically expressed homeobox)
- SKAP1 (src kinase associated phosphoprotein 1)
- HCK (HCK proto-oncogene, Src family tyrosine kinase)
- SSX1 (SSX family member 1)
- RHOB (ras homolog family member B)
- KIR2DL1 (killer cell immunoglobulin like receptor, two Ig domains and long cytoplasmic tail 1)
- BIN1 (bridging integrator 1)
- PKN1 (protein kinase N1)
- CD226 (CD226 molecule)
- NCR1 (natural cytotoxicity triggering receptor 1)
- NTS (neurotensin)
- STAT5B (signal transducer and activator of transcription 5B)
- DLEU1 (deleted in lymphocytic leukemia 1)
- STAT5A (signal transducer and activator of transcription 5A)
- S100P (S100 calcium binding protein P)
- CLEC2A (C-type lectin domain family 2 member A)
- MYCL (MYCL proto-oncogene, bHLH transcription factor)
- JUND (JunD proto-oncogene, AP-1 transcription factor subunit)
- PAK1 (p21 (RAC1) activated kinase 1)
- GZMB (granzyme B)
- ITGB1 (integrin subunit beta 1)
- BCL10 (BCL10 immune signaling adaptor)
- MGAT5 (alpha-1,6-mannosylglycoprotein 6-beta-N-acetylglucosaminyltransferase)
- CISH (cytokine inducible SH2 containing protein)
- CFD (complement factor D)
- B2M (beta-2-microglobulin)
- ACP3 (acid phosphatase 3)
- TCL1A (TCL1 family AKT coactivator A)
- NCAM1 (neural cell adhesion molecule 1)
- EEF2 (eukaryotic translation elongation factor 2)
- STAT3 (signal transducer and activator of transcription 3)
- PIP5K1B (phosphatidylinositol-4-phosphate 5-kinase type 1 beta)
- BAG4 (BAG cochaperone 4)
- CCL21 (C-C motif chemokine ligand 21)
- B3GAT1 (beta-1,3-glucuronyltransferase 1)
- G6PD (glucose-6-phosphate dehydrogenase)
- TWIST1 (twist family bHLH transcription factor 1)
- CCR7 (C-C motif chemokine receptor 7)
